# GTF2H1

Organism: Homo sapiens
Source: miEAA, NPInter mature

microRNAs (18):
- hsa-miR-127-5p
- hsa-miR-134-5p
- hsa-miR-301b-3p
- hsa-miR-4295
- hsa-miR-301a-3p
- hsa-miR-219a-5p
- hsa-miR-299-3p
- hsa-miR-3666
- hsa-miR-200a-5p
- hsa-miR-200c-3p
- hsa-miR-454-3p
- hsa-miR-100-5p
- hsa-miR-3118
- hsa-miR-19b-1-5p
- hsa-miR-130b-3p
- hsa-miR-130a-3p
- hsa-miR-217-5p
- hsa-miR-141-3p
